GO Biological Process Annotations
Organism: Homo sapiens
Source: Harmonizome
curated annotations of genes with biological processes

TRDN (positive regulation of cell communication by electrical coupling involved in cardiac conduction; Any process that activates or increases the frequency, rate or extent of cell communication by electrical coupling involved in cardiac conduction. (Gene Ontology, GO_1901846))
EIF4A2 (negative regulation of rna-directed rna polymerase activity; Any process that stops, prevents or reduces the frequency, rate or extent of RNA-directed RNA polymerase activity. (Gene Ontology, GO_1900260))
ATP2B4, NOS1AP, SPINK1, THBS1 (regulation of nitric oxide mediated signal transduction; Any process that modulates the rate, frequency or extent of nitric oxide mediated signal transduction. Nitric oxide mediated signal transduction is a series of molecular signals mediated by the detection of nitric oxide (NO). (Gene Ontology, GO_0010749))
RAB3GAP1 (regulation of calcium ion-dependent exocytosis of neurotransmitter; Any process that modulates the frequency, rate or extent of calcium ion-dependent exocytosis of neurotransmitter. (Gene Ontology, GO_1903233))
AKAP6, GSTM2, GSTO1, JPH2, RYR2, TRDN (positive regulation of ryanodine-sensitive calcium-release channel activity; Any process that increases the activity of a ryanodine-sensitive calcium-release channel. The ryanodine-sensitive calcium-release channel catalyzes the transmembrane transfer of a calcium ion by a channel that opens when a ryanodine class ligand has been bound by the channel complex or one of its constituent parts. (Gene Ontology, GO_0060316))
ATP2B4, NOS1 (regulation of adrenergic receptor signaling pathway involved in heart process; Any process that modulates the frequency, rate or extent of a cardiac adrenergic receptor signaling pathway. (Gene Ontology, GO_1901204))
RAB3GAP1 (positive regulation of glutamate neurotransmitter secretion in response to membrane depolarization; Any process that activates or increases the frequency, rate or extent of glutamate secretion in response to membrane depolarization, where glutamate acts as a neurotransmitter. (Gene Ontology, GO_0061646))
CXCL13 (negative regulation of endothelial cell chemotaxis to fibroblast growth factor; Any process that stops, prevents or reduces the frequency, rate or extent of endothelial cell chemotaxis to fibroblast growth factor. (Gene Ontology, GO_2000545))
ANO9 (negative regulation of intracellular calcium activated chloride channel activity; Any process that stops, prevents or reduces the frequency, rate or extent of intracellular calcium activated chloride channel activity. (Gene Ontology, GO_1902939))
CNTF, CRX, NOTCH1, SOX8, SOX9 (regulation of photoreceptor cell differentiation; Any process that modulates the frequency, rate or extent of photoreceptor cell differentiation. An example of this process is found in Drosophila melanogaster. (Gene Ontology, GO_0046532))
BCL2, MYF5, MYF6, MYOD1, MYOG, SHOX2 (positive regulation of skeletal muscle fiber development; Any process that activates, maintains or increases the rate of skeletal muscle fiber development. Muscle fibers are formed by the maturation of myotubes. They can be classed as slow, intermediate/fast or fast. (Gene Ontology, GO_0048743))
CCL21, CCL25, CCL28, CXCL12 (negative regulation of leukocyte tethering or rolling; Any process that stops, prevents or reduces the frequency, rate or extent of leukocyte tethering or rolling. (Gene Ontology, GO_1903237))
ADRA1D (negative regulation of the force of heart contraction involved in baroreceptor response to increased systemic arterial blood pressure; Any process that decreases the force with which the cardiac muscles of the heart pump blood through the circulatory system as a result of the baroreceptor response to increased blood pressure. (Gene Ontology, GO_0001986))
MUSK (positive regulation of protein geranylgeranylation; Any process that activates or increases the frequency, rate or extent of protein geranylgeranylation. (Gene Ontology, GO_2000541))
TUSC2 (chemokine (c-c motif) ligand 5 production; The appearance of chemokine (C-C motif) ligand 5 due to biosynthesis or secretion following a cellular stimulus, resulting in an increase in its intracellular or extracellular levels. (Gene Ontology, GO_0071609))
CDH3 (negative regulation of hair follicle maturation; Any process that stops, prevents, or reduces the frequency, rate or extent of hair follicle maturation. (Gene Ontology, GO_0048817))
HHATL (negative regulation of n-terminal protein palmitoylation; Any process that decreases the rate frequency or extent of the covalent attachment of a palmitoyl group to the N-terminal amino acid residue of a protein. (Gene Ontology, GO_0060262))
WNT3A (negative regulation of heart induction by canonical wnt signaling pathway; Any canonical Wnt signaling that decreases the rate, frequency or extent of heart induction. (Gene Ontology, GO_0003136))
SMAD3 (positive regulation of transforming growth factor beta3 production; Any process that activates or increases the frequency, rate, or extent of production of transforming growth factor-beta3. (Gene Ontology, GO_0032916))
APC, GSK3B (canonical wnt signaling pathway involved in positive regulation of apoptotic process; The series of molecular signals initiated by binding of a Wnt protein to a frizzled family receptor on the surface of the target cell, followed by propagation of the signal via beta-catenin, and ending with a change in transcription of target genes involved in the positive regulation of apoptotic process. (Gene Ontology, GO_0044337))
AQP1, NCKAP1 (establishment or maintenance of actin cytoskeleton polarity; Any cellular process that results in the specification, formation or maintenance of polarized actin-based cytoskeletal structures. (Gene Ontology, GO_0030950))
BTK, SYK (cellular response to molecule of fungal origin; Any process that results in a change in state or activity of a cell (in terms of movement, secretion, enzyme production, gene expression, etc.) as a result of a stimulus by molecules of fungal origin such as chito-octamer oligosaccharide. (Gene Ontology, GO_0071226))
ALOX5 (leukotriene production involved in inflammatory response; The synthesis or release of any leukotriene following a stimulus as part of an inflammatory response, resulting in an increase in its intracellular or extracellular levels. (Gene Ontology, GO_0002540))
BMP2, DKK1, LRP6, MESP1, SOX17 (negative regulation of wnt signaling pathway involved in heart development; Any process that decreases the rate, frequency, or extent of the series of molecular signals initiated by binding of Wnt protein to a frizzled family receptor on the surface of the target cell, resulting a change in cell state that contributes to the progression of the heart over time. (Gene Ontology, GO_0003308))
CAMK2B, PLCB1 (activation of meiosis involved in egg activation; Any process that starts the inactive process of meiosis in an egg after the egg has been fertilized or physiologically activated. Eggs generally arrest in meiosis and complete the process after activation. (Gene Ontology, GO_0060466))
ECRG4, CUL3, FBXO31, UBE2C (negative regulation of cyclin-dependent protein serine/threonine kinase by cyclin degradation; The chemical reactions and pathways resulting in the breakdown of cyclins, proteins whose levels in a cell varies markedly during the cell cycle, and which play key roles in regulating cell cycle phase transitions via the negative regulation of a cyclin-dependent kinase. (Gene Ontology, GO_0008054))
ZNF205 (positive regulation of hydrogen peroxide biosynthetic process; Any process that increases the rate, frequency or extent of hydrogen peroxide biosynthesis. The chemical reactions and pathways resulting in the formation of hydrogen peroxide (H2O2), a potentially harmful byproduct of aerobic cellular respiration which can cause damage to DNA. (Gene Ontology, GO_0010729))
CNOT6, CSDE1, PELO (nuclear-transcribed mrna catabolic process, no-go decay; The chemical reactions and pathways resulting in the breakdown of the transcript body of a nuclear-transcribed mRNA with stalls in translation elongation. (Gene Ontology, GO_0070966))
NRP1, PTPRO, SLIT2, VEGFA (regulation of retinal ganglion cell axon guidance; Any process that modulates the frequency, rate, or extent of retinal ganglion cell axon guidance, the process in which the migration of an axon growth cone of a retinal ganglion cell (RGC) is directed to its target in the brain in response to a combination of attractive and repulsive cues. (Gene Ontology, GO_0090259))
RAB7B, RSAD2 (regulation of toll-like receptor 9 signaling pathway; Any process that modulates the frequency, rate, or extent of toll-like receptor 9 signaling pathway. (Gene Ontology, GO_0034163))
